Organism: Homo sapiens
Source: MSigDB 2026.2.Hs, GO molecular function

Members (13):
TMT1A, TRMT61B, METTL8, HPD, METTL1, METTL3, METTL14, METTL16, PCIF1, TRMT61A, RNMT, NSUN4, NSUN2

Gene list: GOMF_MRNA_METHYLTRANSFERASE_ACTIVITY
mRNA methyltransferase activity
Exact source: GO:0008174
